# BUB1 human kinase ARCHS4 coexpression

Organism: Homo sapiens
Source: Enrichr library ARCHS4 Kinases Coexp
Set type: genes whose expression correlates most with the named gene across public RNA-seq samples
Resource: http://amp.pharm.mssm.edu/archs4

Genes (299):
CTPS1, HNRNPA1, STIL, CDC7, HSP90AB1, CCT4, RAN, KIF2C, NUP155, CCT8, DBF4, TRIM59, KIF15, IGF2BP3, DLGAP5, ECT2, HSPA9, DIAPH3, DESI2, RUMY2, PBK, MDC1, PLK1, BLM, CCNA2,
HMGB3, LRPPRC, MTHFD2, CENPA, PSRC1, CHEK1, SHCBP1, NDC1, CDKN3, CENPN, KPNA2, HJURP, HSPD1, PPIL1, POLA1, CDC25A, MCM2, LMNB1, CSNK2A1, KIF4A, MAD2L1, MSH2, SYNCRIP, PARPBP, CENPO,
CCT7, KIF22, FOXM1, JADE1, CKS2, HNRNPC, SMC2, NASP, QSER1, LARS1, TUBA1B, SGO2, DEPDC1B, PHF19, CCNB2, PSMD14, NPM1, RAD54L, BIRC5, MCM3, DEPDC1, HNRNPF, NSD2, IMPDH2, OR51B5,
RANBP1, CKAP5, RUMY3, MSH6, MYBL2, CKAP2, CDC20, AURKB, TRIM28, DEK, HAUS6, USP1, RFC4, SF3B3, CDK1, UBE2T, NAA50, BUB1B, BRCA1, ANP32E, KNSTRN, STIP1, ERCC6L, PRPF40A, MCM10,
DDIAS, ATIC, ANAPC1, CEP85, WDHD1, GINS1, LBR, MCM6, DCP2, CDCA5, MGME1, HNRNPAB, IPO7, TCP1, DHFR, G3BP1, SPDL1, TARS1, RFWD3, TICRR, POC1A, CDCA2, TIMELESS, TOP2A, RACGAP1,
TCOF1, FEN1, KIF11, NUP188, PRKDC, FBXO5, RRM1, KIFC1, HMGB2, RBBP8, DSCC1, CKS1B, RCC1, ETF1, MELK, KIF23, CCT3, OIP5, KPNB1, CENPE, ANLN, RAD54B, SKA3, DHX9, BRCA2,
RCC2, MZT1, KNTC1, RBPMS2, PRR11, HMMR, TPX2, RAD21, TTK, RRP1B, VRK1, NCAPH, RUMY1, HNRNPR, CEP55, SINHCAF, CDC25C, GART, DDX21, HNRNPA2B1, PPAT, TACC3, XRCC6, KDM1A, SACK1D,
EXO1, PAICS, TOPBP1, KIF14, SMARCC1, CDCA8, NCAPG, LMNB2, ARHGAP11A, RUVBL1, ZWINT, CNOT1, EPRS1, KIF20B, PRMT5, JPT2, RRM2, PCNA, NONO, IQGAP3, EIF3B, KIF18A, ARL6IP1, TRIP13, AURKA,
ZWILCH, MKI67, NUDT21, HEATR1, XRCC5, MIS18BP1, CHAF1A, CDC45, PRAME, NCAPD2, MND1, H2AZ1, ASPM, GMNN, NCAPD3, RFC3, TSR1, TRAIP, TRIM71, SEPHS1, CDC6, SAE1, MCM4, PTTG1, NOLC1,
LDHB, MIS18A, RAD51AP1, BUB3, GTSE1, MCM7, FANCI, ABCE1, CDCA3, SRPK1, SUPT16H, CENPF, PARP1, SMC4, CSE1L, XPO1, AHCY, SGO1, PRC1, IARS1, UBA2, NCAPG2, CCT6A, SSRP1, SERBP1,
GMPS, CIP2A, G2E3, TROAP, PA2G4, CCNF, UBE2C, TMPO, NUP205, NEMP1, ARHGAP19, CCT5, KIF24, SLC16A1, PLK4, IGF2BP1, CDCA7L, PTGES3, PIMREG, NUCKS1, SSB, KIF20A, DKC1, INCENP, TUBB,
CKAP2L, NUP153, DTL, NUSAP1, SPAG5, CENPU, RUMY4, NUF2, HROB, ESCO2, KIF18B, MASTL, ORC1, SRSF1, DSCR4, ESPL1, HASPIN, NEK2, IPO5, NDC80, CIT, XPO5, CCT2, ILF2
